# Azachalcone derivative 1

Organism: Homo sapiens
Source: Probes & Drugs

Targets (7):
- ALDH1A1 (aldehyde dehydrogenase 1 family member A1): biochemical pActivity 4.5
- FFP: biochemical pActivity 4.75
- LMNA (lamin A/C): biochemical pActivity 4.6
- MAPT (microtubule associated protein tau): biochemical pActivity 5.2
- RORC (RAR related orphan receptor C): biochemical pActivity 4.68
- TGM2 (transglutaminase 2): biochemical pActivity 4.68
- TGR: biochemical pActivity 4.8
